Atf1 (activating transcription factor 1)
Mus musculus, RegNetwork

Targets (33):
- Apex1 (apurinic/apyrimidinic endonuclease 1)
- Brca2 (breast cancer 2, early onset)
- Ccnd3 (cyclin D3)
- Cebpb (CCAAT/enhancer binding protein beta)
- Cebpd (CCAAT/enhancer binding protein delta)
- Crtc1 (CREB regulated transcription coactivator 1)
- Crtc2 (CREB regulated transcription coactivator 2)
- Crtc3 (CREB regulated transcription coactivator 3)
- Eef2 (eukaryotic translation elongation factor 2)
- Fos (Fos proto-oncogene, AP-1 transcription factor subunit)
- Hspa5 (heat shock protein family A (Hsp70) member 5)
- Mapk14 (mitogen-activated protein kinase 14)
- Myh10 (myosin, heavy polypeptide 10, non-muscle)
- Nr4a1 (nuclear receptor subfamily 4, group A, member 1)
- Nudt1 (nudix hydrolase 1)
- Osgep (O-sialoglycoprotein endopeptidase)
- Pcna (proliferating cell nuclear antigen)
- Pdha2 (pyruvate dehydrogenase E1 alpha 2)
- Prkaca (protein kinase, cAMP dependent, catalytic, alpha)
- Prkacb (protein kinase, cAMP dependent, catalytic, beta)
- Prkx (protein kinase, X-linked)
- Ptgs2 (prostaglandin-endoperoxide synthase 2)
- Rb1 (RB transcriptional corepressor 1)
- Rps6ka5 (ribosomal protein S6 kinase A5)
- Sfrp4 (secreted frizzled-related protein 4)
- Slc20a1 (solute carrier family 20, member 1)
- Stat3 (signal transducer and activator of transcription 3)
- Tcra (T cell receptor alpha chain)
- Tgfb2 (transforming growth factor, beta 2)
- Tgfbr2 (transforming growth factor, beta receptor II)
- Tgm1 (transglutaminase 1, K polypeptide)
- Thbs1 (thrombospondin 1)
- Yy1 (YY1 transcription factor)
